RCN3
Homo sapiens, Harmonizome dataset Pathway Commons Protein-Protein Interactions

reticulocalbin 3, EF-hand calcium binding domain.  (NCBI Entrez Gene Database, 57333)

Link: http://www.ncbi.nlm.nih.gov/gene/57333
Set type: interacting protein
Association: protein-protein associations from low-throughput or high-throughput protein-protein interaction data
Measurement: association by data aggregation

Genes (8):
HID1, KLHL42, MKNK1, PCSK6, PRUNE2, STAT6, SUFU, UBC
